Organism: Homo sapiens
Source: Harmonizome dataset GAD Gene-Disease Associations
Set type: disease
Association: gene-disease associations curated from genetic association studies
Measurement: genetic association by data aggregation from genome-wide association and other genetic association studies

Genes (32):
TNF KRT8 IFNG HRAS SOD2 SERPINE1 HSPA1B CCL2 IL1RN IL10 IL6 IL1A PRSS1 TLR4 HLA-DRB1 LTA GSTT1 CCL5 MBL2 GSTM1 CFTR ADH1B RMC1 CXCL8 CTRC
TGFB1 CAT GSTP1 F5 ALDH2 SPINK1 IL1B

Set: pancreatitis
Inflammation of the pancreas.. INFLAMMATION of the PANCREAS. Pancreatitis is classified as acute unless there are computed tomographic or endoscopic retrograde cholangiopancreatographic findings of CHRONIC PANCREATITIS (International Symposium on Acute Pancreatitis, Atlanta, 1992). The two most common forms of acute pancreatitis are ALCOHOLIC PANCREATITIS and gallstone pancreatitis. (Experimental Factor Ontology, EFO_0000278)
